# colorectal cancer

Organism: Danio rerio
Source: Alliance of Genome Resources disease annotations
Evidence codes: IEA electronic annotation

A large intestine cancer that is located in the colon and/or located in the rectum.

Associated genes (359):
- sh2b3: implicated via orthology, IEA based on SH2B3 (Hsa)
- brf1b: implicated via orthology, IEA based on BRF1 (Sce)
- tlr2: implicated via orthology, IEA based on TLR2 (Hsa)
- pdgfrl: implicated via orthology, IEA based on PDGFRL (Hsa)
- map3k8: marker via orthology, IEA based on MAP3K8 (Hsa)
- spop: marker via orthology, IEA based on SPOP (Hsa)
- pik3r1: marker via orthology, IEA based on PIK3R1 (Hsa)
- tgfb2: implicated via orthology, IEA based on TGFB2 (Hsa) | marker via orthology, IEA based on TGFB2 (Hsa)
- si:busm1-sl7.7: marker via orthology, IEA based on HTRA2 (Hsa)
- dre-mir-21-2: marker via orthology, IEA based on MIR21 (Hsa)
- fynb: implicated via orthology, IEA based on Src42A (Dme)
- mapk9: implicated via orthology, IEA based on MAPK9 (Hsa)
- ntrk3b: implicated via orthology, IEA based on NTRK3 (Hsa)
- septin9b: implicated via orthology, IEA based on SEPTIN9 (Hsa)
- chd4a: implicated via orthology, IEA based on CHD4 (Hsa) | marker via orthology, IEA based on CHD4 (Hsa)
- fosl2: marker via orthology, IEA based on FOSL2 (Hsa)
- htra2-4: marker via orthology, IEA based on HTRA2 (Hsa)
- ptenb: implicated via orthology, IEA based on Pten (Dme) | marker via orthology, IEA based on PTEN (Hsa)
- hrasa: implicated via orthology, IEA based on RAS2 (Sce), Ras85D (Dme)
- setd2: implicated via orthology, IEA based on SETD2 (Hsa)
- tet2: marker via orthology, IEA based on TET2 (Hsa)
- hnrnpua: marker via orthology, IEA based on HNRNPU (Hsa)
- htra1b: marker via orthology, IEA based on HTRA1 (Hsa)
- rab1ab: implicated via orthology, IEA based on YPT1 (Sce)
- krt18a.2: marker via orthology, IEA based on KRT20 (Hsa)
- ier2a: implicated via orthology, IEA based on IER2 (Hsa)
- brip1: implicated via orthology, IEA based on BRIP1 (Hsa) | marker via orthology, IEA based on BRIP1 (Hsa)
- ccnd1: implicated via orthology, IEA based on CCND1 (Hsa)
- lrp1ba: implicated via orthology, IEA based on LRP1B (Hsa)
- gpx4b: implicated via orthology, IEA based on GPX4 (Hsa)
- brca2: marker via orthology, IEA based on BRCA2 (Hsa)
- zgc:171927: implicated via orthology, IEA based on YPT1 (Sce)
- si:zfos-411a11.2: implicated via orthology, IEA based on CYP2E1 (Hsa)
- antxr1a: marker via orthology, IEA based on ANTXR1 (Hsa)
- cyp24a1: marker via orthology, IEA based on CYP24A1 (Hsa) | implicated via orthology, IEA based on CYP24A1 (Hsa)
- ctnnb1: marker via orthology, IEA based on Ctnnb1 (Rno); IEA based on CTNNB1 (Hsa)
- ercc3: marker via orthology, IEA based on ERCC3 (Hsa)
- ep300a: implicated via orthology, IEA based on EP300 (Hsa)
- kdm3b: marker via orthology, IEA based on KDM3B (Hsa)
- htra2-14: marker via orthology, IEA based on HTRA2 (Hsa)
- hk1: marker via orthology, IEA based on Hk1 (Rno)
- septin9a: implicated via orthology, IEA based on SEPTIN9 (Hsa)
- plcg1: marker via orthology, IEA based on PLCG1 (Hsa)
- ptena (phosphatase and tensin homolog A): implicated via orthology, IEA based on Pten (Dme) | marker via orthology, IEA based on PTEN (Hsa)
- snx18b: implicated via orthology, IEA based on SH3PX1 (Dme)
- brf1a: implicated via orthology, IEA based on BRF1 (Sce)
- stim1a: implicated via orthology, IEA based on STIM1 (Hsa)
- rad51: implicated via orthology, IEA based on RAD51 (Sce)
- mhc2dbb: implicated via orthology, IEA based on HLA-DQB1 (Hsa)
- atm: marker via orthology, IEA based on ATM (Hsa)
- mlh3: implicated via orthology, IEA based on MLH3 (Hsa)
- ctnnb2: marker via orthology, IEA based on CTNNB1 (Hsa); IEA based on Ctnnb1 (Rno)
- rbm10: implicated via orthology, IEA based on RBM10 (Hsa)
- ptprjb.2: implicated via orthology, IEA based on PTPRJ (Hsa)
- tp63: implicated via orthology, IEA based on p53 (Dme)
- irs4a: marker via orthology, IEA based on IRS4 (Hsa)
- rab1bb: implicated via orthology, IEA based on YPT1 (Sce)
- adma: marker via orthology, IEA based on ADM (Hsa)
- adgrb1b: marker via orthology, IEA based on ADGRB1 (Hsa)
- ptk6b: implicated via orthology, IEA based on Src42A (Dme)
- mhc2dgb: implicated via orthology, IEA based on HLA-DQB1 (Hsa)
- stim1b: implicated via orthology, IEA based on STIM1 (Hsa)
- rictorb: marker via orthology, IEA based on RICTOR (Hsa)
- l1camb: marker via orthology, IEA based on L1CAM (Hsa)
- rab1ba: implicated via orthology, IEA based on YPT1 (Sce)
- vegfab: marker via orthology, IEA based on VEGFA (Hsa)
- dre-mir-21-1: marker via orthology, IEA based on MIR21 (Hsa)
- mcl1a: marker via orthology, IEA based on MCL1 (Hsa)
- src: implicated via orthology, IEA based on SRC (Hsa), Src42A (Dme)
- grin2ab: implicated via orthology, IEA based on GRIN2A (Hsa)
- vegfaa: marker via orthology, IEA based on VEGFA (Hsa)
- tgfbr1a: implicated via orthology, IEA based on TGFBR1 (Hsa)
- smad4a: implicated via orthology, IEA based on Med (Dme)
- grp: marker via orthology, IEA based on GRP (Hsa)
- eef2a.2: marker via orthology, IEA based on EEF2 (Hsa)
- tgfb1b: marker via orthology, IEA based on TGFB1 (Hsa)
- ercc1 (ERCC excision repair 1, endonuclease non-catalytic subunit): implicated via orthology, IEA based on ERCC1 (Hsa) | marker via orthology, IEA based on ERCC1 (Hsa)
- egfrb: implicated via orthology, IEA based on EGFR (Hsa) | marker via orthology, IEA based on EGFR (Hsa)
- arid1ab: marker via orthology, IEA based on ARID1A (Hsa)
- smc2: marker via orthology, IEA based on SMC2 (Hsa)
- smarcc1a: marker via orthology, IEA based on SMARCC1 (Hsa)
- hnrpkl (heterogeneous nuclear ribonucleoprotein K, like): marker via orthology, IEA based on HNRNPK (Hsa)
- tgfb1a: marker via orthology, IEA based on TGFB1 (Hsa)
- mcl1b: marker via orthology, IEA based on MCL1 (Hsa)
- casp9: implicated via orthology, IEA based on CASP9 (Hsa)
- zfhx3a: marker via orthology, IEA based on ZFHX3 (Hsa)
- snx9b (sorting nexin 9b): implicated via orthology, IEA based on SH3PX1 (Dme)
- gstt1b: implicated via orthology, IEA based on GSTT1 (Hsa)
- eef2b: marker via orthology, IEA based on EEF2 (Hsa)
- cxcr4b: marker via orthology, IEA based on CXCR4 (Hsa)
- il6: implicated via orthology, IEA based on IL6 (Hsa)
- kdm6a: implicated via orthology, IEA based on KDM6A (Hsa)
- ddx3xb: marker via orthology, IEA based on DDX3X (Hsa)
- gpx4a: implicated via orthology, IEA based on GPX4 (Hsa)
- zgc:113828 (zgc:113828): marker via orthology, IEA based on SERPINA1 (Hsa)
- ddr2b: implicated via orthology, IEA based on DDR2 (Hsa)
- ercc6l: marker via orthology, IEA based on ERCC6L (Hsa)
- mir223: marker via orthology, IEA based on MIR223 (Hsa)
- arid2 (AT-rich interaction domain 2): implicated via orthology, IEA based on ARID2 (Hsa)
- snai1b: marker via orthology, IEA based on SNAI1 (Hsa)
- pbrm1l: marker via orthology, IEA based on PBRM1 (Hsa)
- mhc1zea: marker via orthology, IEA based on AZGP1 (Hsa) | implicated via orthology, IEA based on HFE (Hsa)
- loxa: marker via orthology, IEA based on LOX (Hsa)
- tp73: implicated via orthology, IEA based on TP73 (Hsa); IEA based on TP73 (Hsa), p53 (Dme)
- peli1a: implicated via orthology, IEA based on PELI1 (Hsa)
- ptpn13: implicated via orthology, IEA based on PTPN13 (Hsa)
- blk: implicated via orthology, IEA based on Src42A (Dme)
- fat1b: implicated via orthology, IEA based on FAT1 (Hsa)
- mmp9: marker via orthology, IEA based on MMP9 (Hsa)
- admb: marker via orthology, IEA based on ADM (Hsa)
- rhoab: marker via orthology, IEA based on RHOA (Hsa)
- gstt1a: implicated via orthology, IEA based on GSTT1 (Hsa)
- hrasb (HRas proto-oncogene, GTPase b): implicated via orthology, IEA based on RAS2 (Sce), Ras85D (Dme)
- gata1b: marker via orthology, IEA based on GATA1 (Hsa)
- baxa: implicated via orthology, IEA based on BAX (Hsa)
- aff4: marker via orthology, IEA based on AFF4 (Hsa)
- notch3: implicated via orthology, IEA based on N (Dme)
- prdx2: marker via orthology, IEA based on PRDX2 (Hsa)
- ercc6: implicated via orthology, IEA based on ERCC6 (Hsa) | marker via orthology, IEA based on ERCC6 (Hsa)
- rhoac: marker via orthology, IEA based on RHOA (Hsa)
- mhc2d8.45b1: implicated via orthology, IEA based on HLA-DQB1 (Hsa)
- smad4b: implicated via orthology, IEA based on Med (Dme)
- gad1a: marker via orthology, IEA based on GAD1 (Hsa)
- si:dkey-10b15.8: marker via orthology, IEA based on HTRA2 (Hsa)
- ddr1 (discoidin domain receptor tyrosine kinase 1): marker via orthology, IEA based on DDR1 (Hsa)
- nf2a: implicated via orthology, IEA based on NF2 (Hsa)
- osbp: marker via orthology, IEA based on OSBP (Hsa)
- ramp2 (receptor (G protein-coupled) activity modifying protein 2): marker via orthology, IEA based on RAMP2 (Hsa)
- thbs1a: marker via orthology, IEA based on THBS1 (Hsa)
- birc2: marker via orthology, IEA based on BIRC3 (Hsa); IEA based on BIRC2 (Hsa), BIRC3 (Hsa)
- bambib: marker via orthology, IEA based on BAMBI (Hsa)
- f7: implicated via orthology, IEA based on F7 (Hsa)
- htra2-7 (HtrA serine peptidase 2-7): marker via orthology, IEA based on HTRA2 (Hsa)
- dre-mir-152: marker via orthology, IEA based on MIR152 (Hsa)
- ptpn12: implicated via orthology, IEA based on PTPN12 (Hsa)
- shha: marker via orthology, IEA based on SHH (Hsa)
- bub1bb: implicated via orthology, IEA based on BUB1B (Hsa)
- rras2: implicated via orthology, IEA based on RAS1 (Sce), RAS2 (Sce)
- lats2: marker via orthology, IEA based on LATS2 (Hsa)
- adam10b: marker via orthology, IEA based on ADAM10 (Hsa)
- tcf3b: marker via orthology, IEA based on TCF3 (Hsa) | implicated via orthology, IEA based on TCF3 (Hsa)
- apc2: implicated via orthology, IEA based on Apc (Dme), Apc2 (Dme)
- hdac1: marker via orthology, IEA based on HDAC1 (Hsa)
- kif2c: marker via orthology, IEA based on KIF2C (Hsa)
- mir193b: marker via orthology, IEA based on MIR193B (Hsa)
- mhc1zca: implicated via orthology, IEA based on HFE (Hsa) | marker via orthology, IEA based on AZGP1 (Hsa)
- ptk6a: implicated via orthology, IEA based on Src64B (Dme)
- serpina1: marker via orthology, IEA based on SERPINA1 (Hsa)
- gata1a: marker via orthology, IEA based on GATA1 (Hsa)
- pold1: implicated via orthology, IEA based on POL3 (Sce); IEA based on POLD1 (Hsa)
- gpx1a: implicated via orthology, IEA based on GPX1 (Hsa) | marker via orthology, IEA based on GPX1 (Hsa)
- ces2a: marker via orthology, IEA based on CES1 (Hsa) | implicated via orthology, IEA based on CES1 (Hsa)
- hdac3: marker via orthology, IEA based on HDAC3 (Hsa)
- prdm1b: marker via orthology, IEA based on PRDM1 (Hsa)
- myd88: implicated via orthology, IEA based on MYD88 (Hsa) | marker via orthology, IEA based on MYD88 (Hsa)
- dcc: implicated via orthology, IEA based on DCC (Hsa)
- ikzf1: implicated via orthology, IEA based on IKZF1 (Hsa)
- notch1a: implicated via orthology, IEA based on N (Dme)
- aurka: implicated via orthology, IEA based on AURKA (Hsa)
- hspa8: marker via orthology, IEA based on HSPA8 (Hsa)
- rad54b: implicated via orthology, IEA based on RAD54B (Hsa)
- shhb: marker via orthology, IEA based on SHH (Hsa)
- cbl: marker via orthology, IEA based on CBL (Hsa)
- mhc1zfa: implicated via orthology, IEA based on HFE (Hsa) | marker via orthology, IEA based on AZGP1 (Hsa)
- baxb: implicated via orthology, IEA based on BAX (Hsa)
- adam28: marker via orthology, IEA based on ADAM28 (Hsa)
- nfe2l2a: marker via orthology, IEA based on Nfe2l2 (Rno)
- wrap53: marker via orthology, IEA based on WRAP53 (Hsa) | implicated via orthology, IEA based on WRAP53 (Hsa)
- foxp3b: implicated via orthology, IEA based on FOXP3 (Hsa)
- fat1a: implicated via orthology, IEA based on FAT1 (Hsa)
- htra2-3: marker via orthology, IEA based on HTRA2 (Hsa)
- alx4a (ALX homeobox 4a): implicated via orthology, IEA based on ALX4 (Hsa)
- smad10b: implicated via orthology, IEA based on Med (Dme)
- ddr2a: implicated via orthology, IEA based on DDR2 (Hsa)
- kras: implicated via orthology, IEA based on KRAS (Hsa)
- tp53: marker via orthology, IEA based on TP53 (Hsa), Tp53 (Rno) | implicated via orthology, IEA based on TP53 (Hsa), p53 (Dme)
- tnfaip3: implicated via orthology, IEA based on TNFAIP3 (Hsa)
- tgfbr1b: implicated via orthology, IEA based on TGFBR1 (Hsa)
- akt2 (AKT serine/threonine kinase 2): marker via orthology, IEA based on AKT2 (Hsa), Akt2 (Rno)
- ptprjb.1: implicated via orthology, IEA based on PTPRJ (Hsa)
- pik3ca: implicated via orthology, IEA based on PIK3CA (Hsa)
- myca: implicated via orthology, IEA based on MYC (Hsa)
- stk33: implicated via orthology, IEA based on STK33 (Hsa)
- itpkca: implicated via orthology, IEA based on ITPKC (Hsa)
- mhc2dcb: implicated via orthology, IEA based on HLA-DQB1 (Hsa)
- serpinf1: marker via orthology, IEA based on SERPINF1 (Hsa)
- rhoaa: marker via orthology, IEA based on RHOA (Hsa)
- tbx3b: marker via orthology, IEA based on TBX3 (Hsa)
- erbb4a: implicated via orthology, IEA based on ERBB4 (Hsa)
- antxr1b: marker via orthology, IEA based on ANTXR1 (Hsa)
- fyna (FYN proto-oncogene, Src family tyrosine kinase a): implicated via orthology, IEA based on Src42A (Dme)
- kdm4b: implicated via orthology, IEA based on KDM4B (Hsa)
- dicer1 (dicer 1, ribonuclease III): marker via orthology, IEA based on DICER1 (Hsa) | implicated via orthology, IEA based on DICER1 (Hsa)
- eif2ak4: implicated via orthology, IEA based on GCN2 (Sce)
- cyp2y3: implicated via orthology, IEA based on CYP2E1 (Hsa)
- ttr: marker via orthology, IEA based on TTR (Hsa)
- egfra: implicated via orthology, IEA based on EGFR (Hsa) | marker via orthology, IEA based on EGFR (Hsa)
- hnrnpub (heterogeneous nuclear ribonucleoprotein Ub): marker via orthology, IEA based on HNRNPU (Hsa)
- ctnnbl1: implicated via orthology, IEA based on CTNNBL1 (Hsa)
- hif1aa: marker via orthology, IEA based on HIF1A (Hsa)
- calr3a: marker via orthology, IEA based on CALR (Hsa)
- chek2: implicated via orthology, IEA based on CHEK2 (Hsa)
- lrp1bb: implicated via orthology, IEA based on LRP1B (Hsa)
- tcf3a: implicated via orthology, IEA based on TCF3 (Hsa) | marker via orthology, IEA based on TCF3 (Hsa)
- ndc80: marker via orthology, IEA based on NDC80 (Hsa)
- ep300b: implicated via orthology, IEA based on EP300 (Hsa)
- mir200c: marker via orthology, IEA based on MIR200C (Hsa)
- ctps1b: marker via orthology, IEA based on CTPS2 (Hsa)
- ptprja: implicated via orthology, IEA based on PTPRJ (Hsa)
- pik3cb: marker via orthology, IEA based on PIK3CB (Hsa)
- abl1: implicated via orthology, IEA based on ABL1 (Hsa) | marker via orthology, IEA based on ABL1 (Hsa)
- foxa1: marker via orthology, IEA based on FOXA1 (Hsa)
- axin2: implicated via orthology, IEA based on AXIN2 (Hsa)
- snai1a: marker via orthology, IEA based on SNAI1 (Hsa)
- snx18a: implicated via orthology, IEA based on SH3PX1 (Dme)
- mhc1zba: implicated via orthology, IEA based on HFE (Hsa) | marker via orthology, IEA based on AZGP1 (Hsa)
- btk: marker via orthology, IEA based on BTK (Hsa)
- braf: implicated via orthology, IEA based on BRAF (Hsa)
- fasn: marker via orthology, IEA based on FASN (Hsa)
- mhc2dab: implicated via orthology, IEA based on HLA-DQB1 (Hsa)
- bcor (BCL6 corepressor): implicated via orthology, IEA based on BCOR (Hsa)
- apc: implicated via orthology, IEA based on APC (Hsa), Apc (Mmu)
- ercc4: marker via orthology, IEA based on ERCC4 (Hsa)
- ada: marker via orthology, IEA based on ADA (Hsa)
- notch1b: implicated via orthology, IEA based on N (Dme)
- barhl2: marker via orthology, IEA based on BARHL2 (Hsa)
- antxr1d: marker via orthology, IEA based on ANTXR1 (Hsa)
- bub1: implicated via orthology, IEA based on BUB1 (Hsa)
- f7i: implicated via orthology, IEA based on F7 (Hsa)
- gstm.1: implicated via orthology, IEA based on GSTM1 (Hsa)
- ier2b: implicated via orthology, IEA based on IER2 (Hsa)
- mhc1zja: marker via orthology, IEA based on AZGP1 (Hsa) | implicated via orthology, IEA based on HFE (Hsa)
- eef2l2: marker via orthology, IEA based on EEF2 (Hsa)
- antxr1c: marker via orthology, IEA based on ANTXR1 (Hsa)
- fosl2l: marker via orthology, IEA based on FOSL2 (Hsa)
- phox2bb: implicated via orthology, IEA based on PHOX2B (Hsa)
- hdac7a: marker via orthology, IEA based on HDAC7 (Hsa)
- pole (polymerase (DNA directed), epsilon): implicated via orthology, IEA based on POLE (Hsa)
- peli1b: implicated via orthology, IEA based on PELI1 (Hsa)
- hif1ab: marker via orthology, IEA based on HIF1A (Hsa)
- birc5b: marker via orthology, IEA based on BIRC5 (Hsa)
- cxcr4a: marker via orthology, IEA based on CXCR4 (Hsa)
- gpx2: marker via orthology, IEA based on GPX2 (Hsa)
- xrcc1: implicated via orthology, IEA based on XRCC1 (Hsa)
- zgc:55558: implicated via orthology, IEA based on RAS2 (Sce), Ras85D (Dme)
- itpkcb: implicated via orthology, IEA based on ITPKC (Hsa)
- rras: implicated via orthology, IEA based on RAS1 (Sce)
- kdr (kinase insert domain receptor (a type III receptor tyrosine kinase)): implicated via orthology, IEA based on KDR (Hsa)
- frk: implicated via orthology, IEA based on Src42A (Dme)
- mhc1uba: marker via orthology, IEA based on AZGP1 (Hsa) | implicated via orthology, IEA based on HFE (Hsa)
- adam10a: marker via orthology, IEA based on ADAM10 (Hsa)
- mmp2: marker via orthology, IEA based on MMP2 (Hsa)
- esr2a: implicated via orthology, IEA based on ESR2 (Hsa)
- arid1aa: marker via orthology, IEA based on ARID1A (Hsa)
- eef1e1: marker via orthology, IEA based on EEF1E1 (Hsa)
- prdm1c: marker via orthology, IEA based on PRDM1 (Hsa)
- nras (NRAS proto-oncogene, GTPase): implicated via orthology, IEA based on NRAS (Hsa), RAS2 (Sce), Ras85D (Dme)
- bambia (BMP and activin membrane bound inhibitor a): marker via orthology, IEA based on BAMBI (Hsa)
- foxp3a: implicated via orthology, IEA based on FOXP3 (Hsa)
- xiap: marker via orthology, IEA based on XIAP (Hsa)
- ercc2: marker via orthology, IEA based on ERCC2 (Hsa)
- fgfr3: implicated via orthology, IEA based on FGFR3 (Hsa)
- ccnd2a: marker via orthology, IEA based on CCND2 (Hsa)
- socs1a: implicated via orthology, IEA based on SOCS1 (Hsa)
- birc5a: marker via orthology, IEA based on BIRC5 (Hsa)
- ezh2 (enhancer of zeste 2 polycomb repressive complex 2 subunit): implicated via orthology, IEA based on EZH2 (Hsa) | marker via orthology, IEA based on EZH2 (Hsa)
- erbb4b: implicated via orthology, IEA based on ERBB4 (Hsa)
- rac1b: marker via orthology, IEA based on RAC1 (Hsa) | implicated via orthology, IEA based on RAC1 (Hsa)
- htra2-6 (HtrA serine peptidase 2-6): marker via orthology, IEA based on HTRA2 (Hsa)
- kif18a: marker via orthology, IEA based on KIF18A (Hsa)
- mlh1: implicated via orthology, IEA based on MLH1 (Hsa), MLH1 (Sce)
- rhocb: marker via orthology, IEA based on RHOA (Hsa)
- hdac5: marker via orthology, IEA based on HDAC5 (Hsa)
- slc7a5: marker via orthology, IEA based on SLC7A5 (Hsa)
- mycb: implicated via orthology, IEA based on MYC (Hsa)
- txnipa: marker via orthology, IEA based on Txnip (Rno)
- si:ch73-383l1.1: implicated via orthology, IEA based on ERBB4 (Hsa)
- grin2aa: implicated via orthology, IEA based on GRIN2A (Hsa)
- atf7b: marker via orthology, IEA based on ATF7 (Hsa)
- gad1b: marker via orthology, IEA based on GAD1 (Hsa)
- yrk: implicated via orthology, IEA based on Src42A (Dme)
- map2k4a (mitogen-activated protein kinase kinase 4a): implicated via orthology, IEA based on MAP2K4 (Hsa)
- mir150: marker via orthology, IEA based on MIR150 (Hsa)
- tgfb3: marker via orthology, IEA based on TGFB3 (Hsa)
- prdm1a: marker via orthology, IEA based on PRDM1 (Hsa)
- smarcc1b: marker via orthology, IEA based on SMARCC1 (Hsa)
- thbs1b: marker via orthology, IEA based on THBS1 (Hsa)
- l1cama: marker via orthology, IEA based on L1CAM (Hsa)
- tbx3a: marker via orthology, IEA based on TBX3 (Hsa)
- jak1 (Janus kinase 1): implicated via orthology, IEA based on JAK1 (Hsa)
- hnrnpk: marker via orthology, IEA based on HNRNPK (Hsa)
- gclc: marker via orthology, IEA based on GCLC (Hsa)
- galnt12: implicated via orthology, IEA based on GALNT12 (Hsa)
- ctns: implicated via orthology, IEA based on ERS1 (Sce)
- nuf2: marker via orthology, IEA based on NUF2 (Hsa)
- kdm6al: implicated via orthology, IEA based on KDM6A (Hsa)
- atf7a: marker via orthology, IEA based on ATF7 (Hsa)
- mcc: implicated via orthology, IEA based on MCC (Hsa)
- flcn: implicated via orthology, IEA based on FLCN (Hsa)
- snx33: implicated via orthology, IEA based on SH3PX1 (Dme)
- ddx3xa: marker via orthology, IEA based on DDX3X (Hsa)
- nelfcd: implicated via orthology, IEA based on NELFCD (Hsa)
- gli1: marker via orthology, IEA based on GLI1 (Hsa)
- lyn: implicated via orthology, IEA based on Src42A (Dme)
- akt1: marker via orthology, IEA based on AKT1 (Hsa) | implicated via orthology, IEA based on AKT1 (Hsa)
- map4k4: marker via orthology, IEA based on MAP4K4 (Hsa)
- cdc73: marker via orthology, IEA based on CDC73 (Hsa)
- kdm5c (lysine demethylase 5C): marker via orthology, IEA based on KDM5C (Hsa)
- hnf1a (HNF1 homeobox a): implicated via orthology, IEA based on HNF1A (Hsa)
- smo: marker via orthology, IEA based on SMO (Hsa)
- socs1b: implicated via orthology, IEA based on SOCS1 (Hsa)
- dab2ipa: marker via orthology, IEA based on DAB2IP (Hsa)
- esr2b (estrogen receptor 2b): implicated via orthology, IEA based on ESR2 (Hsa)
- mhc1zda: marker via orthology, IEA based on AZGP1 (Hsa) | implicated via orthology, IEA based on HFE (Hsa)
- xpo1b: implicated via orthology, IEA based on XPO1 (Hsa)
- alx4b (ALX homeobox 4b): implicated via orthology, IEA based on ALX4 (Hsa)
- dab2ipb: marker via orthology, IEA based on DAB2IP (Hsa)
- rictora: marker via orthology, IEA based on RICTOR (Hsa)
- amer1: implicated via orthology, IEA based on AMER1 (Hsa) | marker via orthology, IEA based on AMER1 (Hsa)
- zfhx3b: marker via orthology, IEA based on ZFHX3 (Hsa)
- map2k4b: implicated via orthology, IEA based on MAP2K4 (Hsa)
- mhc1uma: marker via orthology, IEA based on AZGP1 (Hsa) | implicated via orthology, IEA based on HFE (Hsa)
- ntrk3a: implicated via orthology, IEA based on NTRK3 (Hsa)
- smad10a (SMAD family member 10a): implicated via orthology, IEA based on Med (Dme)
- stat3: implicated via orthology, IEA based on Stat3 (Mmu)
- dlc1: implicated via orthology, IEA based on DLC1 (Hsa)
- bub1ba (BUB1 mitotic checkpoint serine/threonine kinase Ba): implicated via orthology, IEA based on BUB1B (Hsa)
- htra1a: marker via orthology, IEA based on HTRA1 (Hsa)
- xpo1a: implicated via orthology, IEA based on XPO1 (Hsa)
- rad52: implicated via orthology, IEA based on RAD52 (Hsa)
- pot1: implicated via orthology, IEA based on POT1 (Hsa) | marker via orthology, IEA based on POT1 (Hsa)
- pik3cd: implicated via orthology, IEA based on PIK3CD (Hsa)
- calr: marker via orthology, IEA based on CALR (Hsa)
- ptprt: implicated via orthology, IEA based on PTPRT (Hsa)
- rac1a: marker via orthology, IEA based on RAC1 (Hsa) | implicated via orthology, IEA based on RAC1 (Hsa)
- yes1: implicated via orthology, IEA based on Src64B (Dme)
- lig4: implicated via orthology, IEA based on LIG4 (Hsa)
- htra2-10: marker via orthology, IEA based on HTRA2 (Hsa)
- asap3: marker via orthology, IEA based on ASAP3 (Hsa)
- gstm.2: implicated via orthology, IEA based on GSTM1 (Hsa)
- msh2 (mutS homolog 2 (E. coli)): implicated via orthology, IEA based on MSH2 (Hsa)
- lck: implicated via orthology, IEA based on Src42A (Dme)
- adgrb1a: marker via orthology, IEA based on ADGRB1 (Hsa)
- gpx1b (glutathione peroxidase 1b): marker via orthology, IEA based on GPX1 (Hsa) | implicated via orthology, IEA based on GPX1 (Hsa)
- nf2b: implicated via orthology, IEA based on NF2 (Hsa)
- eef2a.1: marker via orthology, IEA based on EEF2 (Hsa)
- tcf7l2: implicated via orthology, IEA based on TCF7L2 (Hsa)
- yap1: marker via orthology, IEA based on YAP1 (Hsa)
- serpina1l: marker via orthology, IEA based on SERPINA1 (Hsa)
- eif5a: marker via orthology, IEA based on EIF5A (Hsa)
- phox2ba: implicated via orthology, IEA based on PHOX2B (Hsa)
- smad7: implicated via orthology, IEA based on SMAD7 (Hsa)
- dpyda: implicated via orthology, IEA based on Dpyd (Rno)
- hdac7b: marker via orthology, IEA based on HDAC7 (Hsa)
- dpydb: implicated via orthology, IEA based on Dpyd (Rno)
- ccnd2b: marker via orthology, IEA based on CCND2 (Hsa)
- chd4b: implicated via orthology, IEA based on CHD4 (Hsa) | marker via orthology, IEA based on CHD4 (Hsa)
- emx2: implicated via orthology, IEA based on EMX2 (Hsa)
- pbrm1: marker via orthology, IEA based on PBRM1 (Hsa)

Further genes annotated to more specific terms (274):
abcb4, actr1b, actr2a, actr2b, actr3, acvr2aa, acvr2ab, akap12a, akap12b, akt3a, akt3b, apaf1, apcs, arpc2, atg101, atr, axin1, bada, badb, bcl2a, bcl2b, bcl2l1, bik, birc7, bmi1a,
bmi1b, borcs5, brd4, brd7, brd8a, brd8b, ca12, ca2, cahz, calua, calub, casp3a, casp3b, casp7, cat, cbsa, cbsb, cbx7a, cbx7b, ccdc17, ccl35.1, ccl35.2, ccl38.1, ccl38.6, ccng2,
cd44a, cd44b, cd59a, cd59b, cdc14aa, cdc14ab, cdc14b, chaf1a, chico, chuk, col6a3, crkl, crp3, crp4, crp6, crp7, csf1ra, csf1rb, csnk1da, csnk1db, csnk1e, cxcl8b.3, cyp4f3, daxx, dnmt3ba,
dnmt3bb.1, dnmt3bb.2, dnmt3bb.3, dok3, efnb2a, efnb2b, erbb3a, erbb3b, eslec, fam151a, fech, fgfr2, fgfr4, flt3, fosaa, fosab, fosl1a, fosl1b, fubp1, gata6, gjb3, gpx3, gsk3ba, gsk3bb, gstk1,
gstk2, gstk4, gsto1, gsto2, gstp1.1, gstp1.2, hmgb1a, hmgb1b, hnrnpm, hpca, hpgd, hs3st2, hsp90aa1.1, hsp90aa1.2, igf2r, ikbkb, il10, il16, il7r, itgb3a, itgb3b, jak2a, jak2b, jun, junba,
junbb, kcnh1a, kcnh1b, kmt2ba, kmt2bb, kmt2d, lcn15, lectin, lgals3a, lgals3b, ly97.2, ly97.3, map2k7, map3k1, mapk1, mapk14a, mapk14b, mapk3, mapk8a, mapk8b, mbd4, mgmt, mhc2daa, mhc2dga, mir126a,
mir196a-2, mir196d, mir200b, mki67, mmp30, mre11a, msh3, msh6, mt-co2, mtor, mtus1a, mtus1b, muc2.1, mycbp2, nanog, nbn, ncoa2, ncoa6, nf1a, nf1b, nod2, nos2a, nos2b, nr5a2, nr5a5,
pcsk5a, pcsk5b, pfas, phf6, pik3r2, pik3r3a, pik3r3b, pik3r5, plk4, pparg, prf1.1, prf1.2, prf1.3, prf1.5, prf1.6, prf1.7, prf1.9, prkaa1, psmb9a, psmb9b, ptgdsa, ptgdsb.2, ptprb, ptprbl, rab24,
rad21a, rad21b, raf1a, raf1b, rgs5a, rgs5b, riok1, rnaset2, rps6kb1a, rps6kb1b, rsph1, runx1, selenoh, selenop, selenos, sephs3, si:busm1-194e12.8, si:ch211-125e6.11, si:ch211-125e6.12, si:ch211-125e6.13, si:ch211-125e6.14, si:ch211-125e6.5, si:ch211-226m16.2, si:dkey-241l7.2, si:dkey-241l7.4,
si:dkey-241l7.5, si:dkey-241l7.6, si:dkey-40m6.14, slc67a1, slco1d1, slco1e1, slco1f1, slco1f2, smad2, smarcb1a, smarcb1b, srsf1a, srsf1b, srsf4, srsf5a, srsf5b, srsf6a, srsf6b, stat1a, stat1b, stat4, stat5a, stat5b, stat6, stra6,
strap, tdgf1, tgfbr2a, tgfbr2b, tle5, tlr3, tnfrsf1a, tnfrsf1b, tnfrsfa, tpst1, tpst1l, txnrd3, tyms, uba52, ubr5, utp23, vegfc, wnt5a, xrcc5, zgc:101810, zgc:123107, zgc:153704, zgc:172053, zgc:56585

Identifier: DOID:9256
Synonyms: colorectal cancers; CRC; malignant colorectal neoplasm; PLA2G2A-RELATED CONDITION; SMAD7-related condition
Parent terms: is a large intestine cancer; is a Colorectal Neoplasms
Child terms with annotated genes: colorectal carcinoma (224); rectum cancer (24); colon cancer (264)
